Organism: Homo sapiens
Source: Harmonizome dataset Allen Brain Atlas Prenatal Human Brain Tissue Gene Expression Profiles
Set type: tissue
Association: gene-tissue associations by differential expression of gene across tissues
Measurement: gene expression by microarray

High expression (929):
DNPEP, CHST4, PPIP5K1, SPIDR, SCN5A, CRELD2, H1-8, TMPRSS6, SLC36A2, RGS14, TMEM184C, CYP26B1, GABRD, ICOS, MAJIN, PENK, ADAMTS7P3, CYP24A1, TMEM272, CLPTM1L, CHID1, DOLK, RAP1GAP, PTPDC1, NOD2,
CYB5D2, SLC41A3, NBAS, ACOT2, TBC1D10C, SENP2, MYO7B, SIGLEC9, CDK12, KLK5, PCDHGB6, SLC12A3, NOG, MID2, CD70, CPT1C, TNFSF9, NOMO1, ZNF710, MAGIX, PARVB, FHOD1, DBNDD2, EID3, PLD3,
METTL26, BTBD9, SEPTIN8, HOXD13, BLTP2, ABR, GBA1, DENND6B, PTH, KCNK12, GBA1LP, YJEFN3, GRID1, KLHL26, ANKRD39, RPSAP15, RAPGEF4, TYW1, NPFF, SST, SH3RF1, CHN1, CYB561D2, TOX2, ARHGEF9,
SLC39A3, MBOAT7, ENPP1, NELL1, CFAP410, BOLA1, SND1, AGK, TMEM205, MFN2, ZNF782, TMEM132A, CALHM3, IMP4, SDS, LRRC56, ADGRB2, BICDL2, POR, TRIM17, B3GAT3, SLC5A1, ALLC, SYTL5, SLC1A4,
DGKG, PIGT, CLCN7, SERPINB9P1, RHBDD2, RAD51AP2, LRRC61, TFCP2L1, INS, HSPBP1, RETSAT, KRT15, BTRC, IFRD2, APBA1, CX3CL1, EFCAB12, HPCAL1, ADCY6, TMPRSS9, MLLT1, FBXL21P, MAFG, CTLA4, NEK10,
GTPBP6, GABRG1, TMED3, C5orf58, WDR1, KLHL42, PRR7, TRIM25, PDE7B, EXOC3L4, PRM3, ZMAT3, CALCR, IPO4, SPEF1, TMEM147, ZNF205-AS1, FNDC8, CPNE2, SLC51A, DDX51, MUC21, RPSAP9, GNG4, HAX1,
SCN2B, P2RY1, UBXN11, NPFFR2, CENPVL1, GC, TMEM266, ENTPD4, SNHG32, LYPD1, NLGN3, ATP6V1A, USP5, RAB26, RS1, PIK3IP1, RAB25, RAB24, ACTR1B, NDN, IMMP1L, DUSP18, ABCF3, PNMA6A, EEIG1,
SETD3, HECA, ATP13A2, DRC11, MAST3, TM7SF3, PACSIN1, CIART, ZMYND10, DIPK1B, ERCC6, OSCP1, KCNK13, LRPAP1, SRPRA, SEMA3F, GCNT3, WDR6, GRM7, NUDT9P1, KCTD17, EIF3CL, ECE2, ZDHHC16, TRIM16,
UVRAG, B3GNT1, CDK2AP2, ATG9A, KIF1A, SLC9A7, TMEM91, PIANP, CTSA, NICN1, CSTPP1, SLC9A8, FBXL16, DOCK10, MANBAL, TRAPPC2L, PAQR4, TLCD4, DAZL, VARS2, PRDM10-DT, FARSA, PAX9, PRUNE1, PIERCE2,
COA7, FCSK, MT1A, DRP2, LINGO3, TMEM35A, TMEM144, APMAP, XXYLT1, KCNG2, GDA, SGCZ, DGLUCY, CCL18, ADAM23, LINC00619, CNNM2, DHDH, GNA12, HS3ST2, SIDT2, MOB3A, TRAPPC3L, MPND, LRP11,
FAM238C, PSTPIP1, PPDPFL, HPCAL4, KIF9, STEAP1, RFNG, TFR2, CRACDL, DACT3, CTXN2, NTSR2, HACD2, C8orf58, MRTFB, MTFP1, SLC9A1, ELL3, B9D1, UQCC3, RMDN3, PHLDA3, TSACC, CELF3, COPS7A,
PSAP, TAF6L, CCDC13, TMEM59L, NOMO2, B3GALT5-AS1, LSMEM2, NPB, BCKDK, ACOT4, GGT7, PLEKHM2, NEURL1B, HS2ST1, HTR1D, GABRA2, ENTPD6, DIRAS3, PPIL1, SPSB2, NDUFA9, CDH1, YIPF1, KLRK1, RSPH4A,
LOC145837, DNM1, CDH4, ABHD14A, PLAAT2, CPLX4, TRO, TMEM161A, RHBDF1, ASH2L, CRYBG1, COG1, KL, CYP19A1, SLC22A17, UNC93B1, MICAL3, MAGED1, ABTB3, FABP12, IRF4, USP11, PRPS1, ASMTL, CNTNAP5,
LSM4, FOXK2, ST3GAL5, DLEC1, RHBDL3, PTDSS1, DDN, SLC32A1, ASPHD1, ZNF771, MMP10, ATG7, ZCCHC12, SCAP, EPB41L4B, WDR31, JPH1, APOB, ITM2C, RAB40B, CANX, LOC728743, PRSS30P, KCNJ12, ILDR2,
ZER1, GNMT, CHST5, TPRXL, KCNH3, TENT5A, COQ5, RAB11FIP5, RGCC, PLPBP, SPRN, CAMK1G, MAD1L1, LOC729732, DDOST, SMARCD3, FGF16, VIPR2, ICAM5, TMEM259, MAP4K2, TRMT2B, AARS1, GDE1, LY75,
GLYATL1P2, FGF14, MCF2L2, CLSTN3, PCOLCE2, CLPP, DRC12, THY1, DAP3, PRRT3, GRIN1, STOML1, DKFZp434L192, MGC2889, APEH, IL25, SRP14, CENPBD2P, ACTG2, PRPH2, KCTD16, DNAJA4, RANGRF, DNAJB12, CFAP44,
ITPKA, MICOS13, MYG1, PRMT9, BAIAP3, GLYATL1, SMAP2, GSTM3, CFAP47, SLC5A6, LOC100286946, SEZ6L, SPRYD3, DGCR2, VAV1, ARHGDIA, NHLRC1, C6, MAGEL2, STAMBP, AK7, DAW1, SPATA4, HIRA, AK8,
MRPS27, LOC441204, KAT2A, AP1S3, PTPRJ, SCARF2, MED9, FKBP11, KRT86, DBH, NAT14, CA7, RD3, PAX6, CDK20, STK11, GMPR2, PIERCE1, SYAP1, IL13, MPP2, ADAR, P2RX7, UNC93B5, KRT25,
KNCN, C11orf97, TMEM25, SLC25A14, CIT, ARHGEF4, HAGH, XCL2, RECQL4, PKD2L2, MAP6, IGF2BP1, TMC4, OR11H6, LRFN3, BABAM2, GABRA4, AIPL1, OAZ1, MYORG, LINC00475, ELP4, WIPI2, NRDC, TRIM8,
ATP2B4, LONP1, GALNT17, KLHDC8B, CNGB3, ARF3, FAM20B, EIF4G1, PPARGC1B, SLC25A32, IKBKE, BTBD8, WBP2, NAXE, FBXW5, SOX10, RRP1, MAP2K1, DDB1, FNDC9, AP3S2, MRPL28, TMEM132D, WASF3, SFRP5,
NPDC1, ALK, LINC00937, SCG2, ACP2, CFAP157, ADAM2, DLG1, CHODL, LRRC38, SOX13, CSPG5, DNAAF19, DGCR6, JADE2, ADGRA1, APOD, UBC, IFT122, NPPB, DCD, AKAP14, EGR4, YPEL2, ST8SIA3,
AHCYL1, OXCT2, GPR88, STRIP2, ZNF346, FRRS1L, IL5RA, PTRH1, SLC51B, EIF3C, SEZ6L2, NR1D1, BTBD1, MDH1, CABLES1, ABCC10, CRAT, TSNAXIP1, VAT1L, CD320, ZNF592, PTPN5, CST5, PDYN, SAXO4,
HPSE2, AMZ1, INPP4A, TRIM11, SCG5, NENF, IFITM10, COX18, LMLN, MAGED4B, ACAD9, FETUB, AEBP1, ANKRD54, EPCIP, POLRMT, ASZ1, LHX8, THRA, GALNT6, C19orf73, RXRG, CCDC39, KLHL10, SLC33A2,
NDUFB2-AS1, GTF2F1, PLAU, IGSF22, PARS2, FOCAD, SPOCK3, IL1RAPL1, TMEM215, PORCN, BDH1, TRIB3, FBXO44, GALNT18, DLK1, XCL1, EMC7, CGB5, LARP1, SRD5A3, LOC81691, GNS, AOC4P, LAMC2, PYGB,
TMEM268, SYT10, TPBG, LCMT1, EMC1, LITATS1, CENPS, SLC12A8, THRB, CCT7, TLE2, EYA3, RNF123, DNAJB2, PCP4L1, HCAR3, PSMF1, SLC7A10, CCT3, TPCN1, TMEM130, MT1H, RNF2, XKR6, LYPD6B,
H1-9P, RITA1, MCTP2, CHDH, VSNL1, PAX8-AS1, ZFHX3, NANOS1, TOMM34, ARSB, FHL1, PSMD10, HMGXB3, BLCAP, TBC1D8B, PDIA3, TM9SF4, HEXIM2, ANKS1B, ASIP, NFE2L1, DNAI2, RAB21, RPLP0P2, PHKG1,
RFX5, FAM120B, KCNB1, AMPD2, ABLIM3, PSMD4, EBNA1BP2, PTPN18, DLX6, MAP7D2, GTF3C1, WDR45B, LMF1, ZMYM3, SGSM2, SHC3, CMTM1, ADIPOR1, MRM3, MT3, PASD1, MLEC, HS6ST1, CDH20, LOC51145,
ANKRD45, DNAJC24, EIF2AK4, TMEM42, PRSS1, UBE3C, GABRB1, C12orf76, MT4, LURAP1, PLA2G4C, ZNF846, SLC35G1, MCMDC2, LOC644189, LRPPRC, LHFPL3, SCML4, CBX6, PARVA, ZNF470, ACSL6, PCCB, PPP1R3D, SH3RF2,
LOC100129361, UNC119, GNE, DDX54, SLC24A4, RIPPLY3, RAB36, M1AP, GRB10, TNRC6A, CBX5, ZBED5, CYP2A6, RNF31, FAM43A, CDK5, EML2, XYLT1, SIX3, CIMIP1, ING5, GPR62, NTRK2, HARS1, MED8,
PNLIP, TMEM196, MAP2K3, KCTD2, PPP2R2B, GUCY2D, IFT22, CIAO1, SLC67A2, RNASE9, PRMT8, SLC3A2, IMPG1, IL17RA, BMP8A, GPAA1, SLC52A2, PPME1, BATF3, DHRS13, TNS3, C11orf96, SELENOF, GYG1, GRK6,
SIL1, PTPRF, AMBRA1, C2CD2L, GNPTG, NECAB2, PELP1, CDK8, NPM3, CES3, FAM181A, PDHB, SLC6A17, STAMBPL1, UBE3D, SLC12A5, PCSK1, HCN1, SYNPR, MYOZ1, UQCC2, MOAP1, SLC25A11, ICMT-DT, SEMA5A,
GFOD1, ROPN1L, TSPAN7, GRAMD4, MYCBP2, RDH13, DGCR6L, GRIN3B, FAM20C, TAOK2, LAMB3, PPP4R4, LRRC71, ZNF804A, SYNPO2L, BFSP1, SLC16A10, PSMD8, NMB, BCAP31, CCDC107, SIPA1L1, AIFM3, PDGFB, PRRT2,
NMT1, CATSPER2, TEX264, NIPAL3, PNPO, TMEM8B, PNPLA6, GSG1, GCH1, CCDC6, SMPD1, ALG14, TXN2, SMIM10L2B, CRELD1, CCDC106, NUDT16L2P, ATP6V0B, TRIM66, SHISA5, KLHL40, LPCAT4, SH2D1A, RLIM, CHLSN,
PI4K2A, GAA, PDIA3P1, TMEM132E, IL18RAP, ATP9B, DIO3, PRXL2B, ACP5, GAL, RSPH1, CABIN1, ZNF165, NLGN4X, MLH1, TPTE2P3, PNCK, SLC25A38, ULK1, CTSL, PHF24, PLAAT1, ATP6AP1, MEGF8, RNASET2,
TMEM121, MRPL4, RASGEF1A, NUBPL, MRPS24, TEDC1, ARSG, NDUFS8, SEMA3D, SCAI, PIP5K1B, ACSM5, KATNAL2, RNFT2, TSPOAP1, IFNGR2, CERS4, AP5S1, LIG1, PDGFRL, FAM177B, LRRC4B, GPI, RIMBP3, SELENOO,
NRXN2, PJA1, FBXW4, SVOP, MATN2, TRAPPC4, PTGR1, ACO2, ZNF554, PDE6H, CNTN2, PLOD1, USP4, BTC, ATP2A2, CHST2, IL17REL, ATAD3A, FAM131A, DIP2C, PUM1, MT1G, TBC1D9B, EMC8, PAQR9,
FUCA1, TTYH1, CAMKMT, EEF1A1P24, CDK5RAP1, GALNT16, IFT27, APOC1, AP3D1, CTU2, ACAD11, FCRL3, DEUP1, MPI, FAIM2, TSPYL2, CFAP276, MT1L, PRDX6, PTPRN, PHKG2, TMEM106C, MRPL14, TYR, IGSF9B,
GPR61, NUDT18, VWA2, EHMT1

Low expression (657):
ENO4, ZFP3, SIGLEC7, ZNF701, ALX4, LRRC8E, HTR3A, TRIM63, FCN3, LINC02875, ARHGEF16, BTN2A1, TBC1D19, STMP1, STKLD1, CDKL3, BRAF, FAM107B, CCDC42, LOC100128843, AFP, RAPH1, LRRFIP1, ERICH1, H4C13,
CEP70, SIGLEC5, ALG10, SEMA7A, C18orf54, ITGB1BP2, TTTY15, ZNF433, CFI, NAALADL1, HOATZ, KMT2A, PHF6, ACTL9, MYO1A, LOC440180, FAS, OSTN, ITLN2, CHAMP1, CD19, MASP2, MYL2, PCDHGB5, FERMT3,
SMCHD1, REN, ANKRD24, ALG10B, HFM1, USH1G, IGSF9, LOC100289026, GOLGA8J, WAS, NECAB3, NOL10, HGF, TIPARP, HEMK1, IQGAP3, AZIN1, ANO1, LRRC37A16P, CYP4F8, RHOBTB1, C10orf53, ZBTB1, ZNF677, S100A8,
TAF5, TINAG, CD86, GOLGA6L5P, ANKFY1, TRIM49B, SELP, ZNF766, P2RX6, CYP3A5, GOLGA6L9, ZNF260, ZNF124, MEPE, DEFB104A, GYPB, LINC00115, TMSB15B, TDO2, ZNF143, FLACC1, UGT3A1, RTP5, CDC42BPB, CROCCP3,
HNRNPU, STRA6, ADAM8, TGIF2LX, MEOX1, TBX21, XAF1, HAAO, ZNF83, LINC00917, TCEAL9, KDM5D, CIITA, ANXA9, PIN4, RPL3L, TPO, BMP5, SYF2, MIER1, TMEM71, MS4A8, STARD8, ZNF813, OR4P4,
LOC643438, DCAF10, FLJ12825, SIX6, PHAX, DEFB129, KRTAP3-1, BMS1P20, TGS1, ALPK3, ZNF568, CACNA2D1, TM6SF1, FOXI3, NR2C1, HIVEP1, LINC00670, TAS2R1, CYP4F11, TAS2R5, CCDC183, APOO, AZGP1, UBE2Q2P1, PCDHB17P,
FBXW10, ITIH6, PHF10, VCX3A, SYT2, TTC21B, SERPINB8, RHOXF2, ZNF676, OR5H6, CATSPER3, KY, ZNF461, FCRL2, TNFSF13B, GOLGA2P3Y, ATP12A, ZNF780A, RRN3P2, CD14, MAGEC1, CISH, MTIF3, COL28A1, TMEM213,
CD276, TMSB15A, XKR5, TDRG1, CCL14, SRRM5, BROX, KPLCE, OR1D4, KATNAL1, SYNRG, SHOX, OSM, TBX19, HOXD8, DPP4, LGALS4, WNT3A, GATA3, CPNE9, FKBP6, HCG27, HTR3B, HCP5B, LOC100132705,
PRKAB2, PPY, RSRC2, RPL11, STK3, SELENOV, ZFP41, ZNF681, SPATA31G1, S100A7, DUSP21, PLVAP, WNT9B, TTTY14, FIRRE, DUSP13B, UBE2E3, PBRM1, GALNT5, HSPA1L, VPS13C, LINC01233, DMBT1, ZNF141, GRHL3,
ZNF479, IP6K3, ZNF66, GJA3, ODAM, IL12B, GRAP2, SLC39A2, GIN1, LSM8, KBTBD12, LMOD3, NEK3, ITGB7, OR51S1, PPP1R27, DUSP6, CTAGE1, SCGB1D4, TTC1, PUM2, PRSS27, CCDC174, TTF2, BCL10,
MAP3K8, SNRPEP4, TNNI2, FOXC2, GHRLOS, COMMD2, ADGB, PCDHGC3, SPHK1, CHD2, USP48, ITLN1, ZNF56P, GID4, IAPP, SPEM2, YTHDC1, H4C9, FAM180A, CCL4, CIBAR1P2, CYP3A4, RSRC1, ZNF43, TAF1A,
TG, NOXRED1, ZNF737, ZNF761, NUTM2E, RNF122, ZNF962P, ZNF763, MPPED2, ZNF44, VWA5B2, MRPL18, SRPX2, FGD2, ACSM2B, INTS6, TMEM40, C1QTNF9B, SLC9A2, ZNF880, HERC2P2, MYH9, GRK7, ZNF252P, ZNF718,
DNAJB7, MIR4435-2HG, MYL4, NPC1L1, NOXA1, FGFBP2, FAM228B, KRTAP19-5, ZNF492, SBF1P1, OR2K2, LOC392264, RHEBL1, HIPK4, TMEM33, PALMD, RPS13, ZNF235, SRRM1, ANKRD36B, KRABD2, SYCP2, HR, SNRPE, ZNF738,
MSL3, PCDHB5, MTRFR, WNT1, METTL15, C12orf60, RAX, CCL13, SPOCD1, NUMB, KRTAP13-2, NCOA3, ZNF431, CILK1, LILRB3, MYO15B, ARHGEF35, EPB42, ARMS2, OGFRL1, INSL4, FRMD4A, NKTR, KRTAP4-11, ZNF519,
ZNF800, EEF1AKMT3, KIR2DL1, RPRD2, LCK, TAF3, PNN, ZBTB10, MTMR9LP, RICTOR, GPX5, GCNT1, SP7, ERCC6L2-AS1, ZNF844, F5, PGLYRP1, ZNF595, C2orf68, RAB2B, ACKR5, TP53TG3, ZNF146, ZNF426, UPK2,
ZNF442, PROKR1, PCDHB19P, IRGM, ZSCAN10, SIT1, TAS2R19, WDR20, S1PR3, COX4I2, CFAP46, OR6W1P, FOXD3, H3C2, WDSUB1, KCNK6, ZNF227, ANKRD36C, ZSWIM3, ATP4A, RBP2, GLRX2, IRAK1BP1, URGCP, HIGD1C,
KRTAP12-3, LMX1B, COXFA4L3, RNF180, PICSAR, AGAP2-AS1, LLPH, OR10A6, SLC49A3, PMM2, POGLUT2, ADGRF1, JPX, ZNF484, LSM14B, EBLN2, ZCWPW1, ZSCAN29, NEMF, SPRR2A, TRPV1, LOC100131360, AQP8, PCDH18, PRAMEF7,
SCARNA17, LOC441455, LINC00261, PLXNB3, LOC730110, SMARCB1, FAM3D, CHMP4C, DNAAF8, TNFRSF10A, HS3ST3A1, HGFAC, MATN4, GCSAM, RPL13AP3, RNF187, LOC389834, SPRY3, TMEM245, XPA, ZNF429, NPY4R, MARF1, PLCXD2, ZCCHC10,
SPRR1A, STGC3, OR4A16, FAM110D, UNCX, TMPRSS13, PASK, ZNF444, SPRED3, MTRF1L, LOC100128108, ZNF728, RNMT, EQTN, STAT5B, OR2A4, CD27-AS1, MED30, AGAP4, TMC5, GRHL2, NAIF1, IER2, PRSS33, CUBN,
PRSS16, ABI3BP, TSLP, ADGRF3, RAD52, YBX2, MECP2, C16orf96, COL11A2, MTIF2, CTSS, KCNK16, PRH1, ZBTB11-AS1, UMODL1, THOC1, ZNF85, FOXD2, LOC284441, TRAM2-AS1, ANKRD36BP2, UCP3, KRT1, ZNF117, VSX2,
PHC3, LCE3B, WDR43, FOXN3-AS1, ZNF733P, CDK15, TMIGD2, YBEY, ZNF283, SLC11A1, ST13P2, ITPR3, BEND5, KRTAP4-3, INGX, ACADM, GPATCH8, CBX3, ERP27, BSPRY, YIPF7, GATAD2B, NT5C2, TCF23, FLJ31715,
PHF8, ZNF550, EVI2B, MOGAT2, DEFB128, MIR646HG, MEGF6, FNDC11, FUT3, TRPV3, ENC1, LOC644762, TM4SF4, ST13, RP1L1, LOC100130507, MCCD1, CD244, HEMK2, NTF3, ANGPTL5, XAGE3, MUC17, ITIH3, SLCO5A1,
ZNF793, LILRA4, OR5K3, OR51E1, UBE2DNL, RPL23AP82, ZNF440, ZSCAN21, SLC4A7, MFN1, FAM228A, PVALB, DRC5, RMI1, ZXDB, ZNF730, CD300LF, DDB2, KRTAP4-5, ZNF683, FAM114A1, TRAF1, CLEC7A, OASL, MINAR2,
FAM13A-AS1, ABCB11, ATP8B1, TWF1, TNFRSF8, MYL9, RTN4RL2, LGALS9B, TIFA, LOC100132147, TNNT2, VEGFD, DND1, HEMGN, ADRA2B, TARS3, CDKN2AIP, LINC00029, LCN8, SPINK6, BMX, SMU1, TRPC5OS, FAM157A, HEBP2,
MRGPRX4, STARD9, RGS1, PPP1R12A, SCGB1D2, DCP1A, MBD2, ZC2HC1B, TGIF2LY, MIR1-1HG, TENT5B, FBXO40, RPL23AP7, ZMYM5, TRIM69, TP63, HSD17B11, OR7A17, SLC25A16, CYP2A13, MAS1L, UBXN4, TAS2R10, GGN, ZAR1,
ADAM33, RSU1, UPF3B, SLAMF9, NTN4, ZNF133, HLTF, OR7C2, GZMM, PMS2, KRTAP19-1, LOC440570, LCN15, ZNF182, OR52N2, AGAP9, CLDN4, TEKT3, CD5L, SERPINB10, LAD1, SPATA3, DDX10, RAB11B, NACAD,
LRRC3C, SLC17A3, KGD4, PCMTD1, SDC4, PPP1R21, ZC3H12C

Set: central part of CEl
